Organism: Homo sapiens
Source: Harmonizome dataset PFOCR Pathway Figure Associations 2024
Set type: pathway
Association: protein-pathway associations extracted from figures in published literature
Measurement: association by literature curation

Genes (8):
- BAD (BCL2 associated agonist of cell death)
- SRC (SRC proto-oncogene, non-receptor tyrosine kinase)
- MYC (MYC proto-oncogene, bHLH transcription factor)
- EGFR (epidermal growth factor receptor)
- HGF (hepatocyte growth factor)
- RAC1 (Rac family small GTPase 1)
- EGF (epidermal growth factor)
- PAK1 (p21 (RAC1) activated kinase 1)

Set: PMC2705893__F1
Protein kinase Cι: human oncogene, prognostic marker and therapeutic target (Pathway Figure Optical Character Recognition, )
Study: PMC2705893
Link: https://pfocr.wikipathways.org/figures/PMC2705893__F1.html
